# steatotic liver disease

Organism: Xenopus tropicalis
Source: Alliance of Genome Resources disease annotations
Evidence codes: IEA electronic annotation

A lipid storage disease characterized by the accumulation of large vacuoles of triglyceride fat in at least 5% of hepatocytes.

Associated genes (127):
- abca1 (ATP binding cassette subfamily A member 1): marker via orthology, IEA based on Abca1 (Rno)
- abcc2 (ATP binding cassette subfamily C member 2): marker via orthology, IEA based on Abcc2 (Rno)
- abcc3 (ATP binding cassette subfamily C member 3): marker via orthology, IEA based on Abcc3 (Rno)
- acaca (acetyl-CoA carboxylase alpha): implicated via orthology, IEA based on Acaca (Rno)
- acacb (acetyl-CoA carboxylase beta): implicated via orthology, IEA based on Acacb (Rno)
- acox1 (acyl-CoA oxidase 1, palmitoyl): marker via orthology, IEA based on Acox1 (Rno)
- adipoq (adiponectin, C1Q and collagen domain containing): marker via orthology, IEA based on ADIPOQ (Hsa), Adipoq (Rno)
- adipor2 (adiponectin receptor 2): marker via orthology, IEA based on Adipor2 (Rno)
- adk (adenosine kinase): implicated via orthology, IEA based on Adk (Mmu)
- adrb2 (adrenoceptor beta 2): implicated via orthology, IEA based on ADRB2 (Hsa)
- ahcy (adenosylhomocysteinase): implicated via orthology, IEA based on ahcy (Dre)
- akt1 (AKT serine/threonine kinase 1): marker via orthology, IEA based on Akt1 (Rno)
- alpl (alkaline phosphatase, liver/bone/kidney): marker via orthology, IEA based on ALPL (Hsa)
- apoa1 (apolipoprotein A-I): marker via orthology, IEA based on Apoa1 (Rno)
- apob (apolipoprotein B): marker via orthology, IEA based on Apob (Rno)
- apoe (apolipoprotein E): implicated via orthology, IEA based on Apoe (Rno)
- azgp1 (provisional) (alpha-2-glycoprotein 1, zinc-binding (provisional)): implicated via orthology, IEA based on HFE (Hsa)
- cat (catalase, gene 1): marker via orthology, IEA based on Cat (Rno)
- cat.2 (catalase, gene 2): marker via orthology, IEA based on Cat (Rno)
- cat.3 (catalase, gene 3): marker via orthology, IEA based on Cat (Rno)
- ccl5 (chemokine (C-C motif) ligand 5): marker via orthology, IEA based on CCL5 (Hsa)
- cdipt (CDP-diacylglycerol--inositol 3-phosphatidyltransferase): implicated via orthology, IEA based on cdipt (Dre)
- cers1 (ceramide synthase 1): implicated via orthology, IEA based on LAG1 (Sce)
- cers2 (ceramide synthase 2): implicated via orthology, IEA based on LAG1 (Sce)
- cers3 (ceramide synthase 3): implicated via orthology, IEA based on LAG1 (Sce)
- cers4 (ceramide synthase 4): implicated via orthology, IEA based on LAG1 (Sce)
- cpe (carboxypeptidase E): marker via orthology, IEA based on CPE (Hsa)
- cps1 (carbamoyl-phosphate synthase 1): marker via orthology, IEA based on Cps1 (Rno)
- ctsb (cathepsin B): marker via orthology, IEA based on Ctsb (Rno)
- cxcl10 (C-X-C motif chemokine ligand 10): marker via orthology, IEA based on CXCL10 (Hsa)
- cxcl9 (C-X-C motif chemokine ligand 9): marker via orthology, IEA based on CXCL10 (Hsa)
- dgat2 (diacylglycerol O-acyltransferase 2): implicated via orthology, IEA based on Dgat2 (Rno)
- dmbt1l (deleted in malignant brain tumors 1 protein like): marker via orthology, IEA based on CD163 (Hsa)
- fgfr1 (fibroblast growth factor receptor 1): marker via orthology, IEA based on FGFR1 (Hsa)
- fis1 (fission, mitochondrial 1): marker via orthology, IEA based on Fis1 (Rno)
- g6pc1 (glucose-6-phosphatase, catalytic subunit 1, gene 1): marker via orthology, IEA based on G6pc1 (Rno)
- g6pc1.2 (glucose-6-phosphatase, catalytic subunit 1, gene 2): marker via orthology, IEA based on G6pc1 (Rno)
- g6pc1.3 (glucose-6-phosphatase, catalytic subunit 1, gene 3): marker via orthology, IEA based on G6pc1 (Rno)
- gck (glucokinase (hexokinase 4)): implicated via orthology, IEA based on Gck (Rno)
- ggt1 (gamma-glutamyltransferase 1): marker via orthology, IEA based on GGT1 (Hsa)
- glp1r (glucagon like peptide 1 receptor): implicated via orthology, IEA based on Glp1r (Rno)
- gpt (glutamic-pyruvate transaminase (alanine aminotransferase)): marker via orthology, IEA based on GPT (Hsa)
- gpx1 (glutathione peroxidase 1): marker via orthology, IEA based on Gpx1 (Rno)
- hadha (hydroxyacyl-CoA dehydrogenase trifunctional multienzyme complex subunit alpha): implicated via orthology, IEA based on HADHA (Hsa), Mtpα (Dme)
- hadhb (hydroxyacyl-CoA dehydrogenase trifunctional multienzyme complex subunit beta): implicated via orthology, IEA based on Mtpβ (Dme)
- hspa5 (heat shock protein family A (Hsp70) member 5): marker via orthology, IEA based on Hspa5 (Rno)
- htr2a (5-hydroxytryptamine (serotonin) receptor 2A, G protein-coupled): implicated via orthology, IEA based on HTR2A (Hsa)
- htr2b (5-hydroxytryptamine (serotonin) receptor 2B, G protein-coupled): implicated via orthology, IEA based on HTR2B (Hsa)
- ikbkg (inhibitor of nuclear factor kappa B kinase subunit gamma): implicated via orthology, IEA based on Ikbkg (Mmu)
- il10 (interleukin 10): marker via orthology, IEA based on Il10 (Rno)
- il13ra2 (interleukin 13 receptor subunit alpha 2): implicated via orthology, IEA based on Il13ra2 (Rno)
- il18 (interleukin 18 gene 1): implicated via orthology, IEA based on Il18 (Rno)
- il1b (interleukin 1 beta): marker via orthology, IEA based on IL1B (Hsa), Il1b (Rno)
- il6 (interleukin 6): implicated via orthology, IEA based on Il6 (Rno)
- ins (insulin): marker via orthology, IEA based on INS (Hsa)
- insig1 (insulin induced gene 1): marker via orthology, IEA based on Insig1 (Rno)
- insr (insulin receptor): implicated via orthology, IEA based on Insr (Rno)
- ldlr (low density lipoprotein receptor): implicated via orthology, IEA based on Ldlr (Mmu), Ldlr (Rno)
- lep (leptin): marker via orthology, IEA based on LEP (Hsa), Lep (Rno) | implicated via orthology, IEA based on Lep (Mmu)
- lgals3 (lectin, galactoside-binding, soluble, 3): implicated via orthology, IEA based on Lgals3 (Mmu)
- LOC100490728 (major histocompatibility complex class I-related gene protein-like): implicated via orthology, IEA based on HFE (Hsa)
- LOC100491706 (NACHT, LRR and PYD domains-containing protein 14): marker via orthology, IEA based on NLRP3 (Hsa)
- LOC100496716 (interleukin-18): implicated via orthology, IEA based on Il18 (Rno)
- LOC101732196 (apoptosis-associated speck-like protein containing a CARD): marker via orthology, IEA based on PYCARD (Hsa)
- LOC105946938 (interleukin-1 beta-like): marker via orthology, IEA based on IL1B (Hsa), Il1b (Rno)
- LOC108644478 (NACHT, LRR and PYD domains-containing protein 14): marker via orthology, IEA based on NLRP3 (Hsa)
- lrp6 (LDL receptor related protein 6): implicated via orthology, IEA based on Lrp6 (Mmu)
- mc4r (melanocortin 4 receptor): implicated via orthology, IEA based on Mc4r (Mmu)
- mfn2 (mitofusin 2): marker via orthology, IEA based on Mfn2 (Rno)
- mhc1-uaa (major histocompatibility complex, class I, UA alpha chain): implicated via orthology, IEA based on HFE (Hsa)
- mhc1-uba1.2 (major histocompatibility complex, class 1, UB alpha chain, subfamily 1, member 2): implicated via orthology, IEA based on HFE (Hsa)
- mhc1-uba12 (major histocompatibility complex, class 1, UB alpha chain, subfamily 12): implicated via orthology, IEA based on HFE (Hsa)
- mhc1-uba13 (major histocompatibility complex, class 1, UB alpha chain, subfamily 13, member 1): implicated via orthology, IEA based on HFE (Hsa)
- mhc1-uba13.2 (major histocompatibility complex, class 1, UB alpha chain, subfamily 13, member 2): implicated via orthology, IEA based on HFE (Hsa)
- mhc1-uba13.3 (major histocompatibility complex, class 1, UB alpha chain, subfamily 13, member 3): implicated via orthology, IEA based on HFE (Hsa)
- mhc1-uba13.4 (major histocompatibility complex, class 1, UB alpha chain, subfamily 13, member 4): implicated via orthology, IEA based on HFE (Hsa)
- mhc1-uba14 (major histocompatibility complex, class 1, UB alpha chain, subfamily 14): implicated via orthology, IEA based on HFE (Hsa)
- mhc1-uba15 (major histocompatibility complex, class 1, UB alpha chain, subfamily 15): implicated via orthology, IEA based on HFE (Hsa)
- mhc1-uba16 (major histocompatibility complex, class 1, UB alpha chain, subfamily 16, member 1): implicated via orthology, IEA based on HFE (Hsa)
- mhc1-uba16.2 (major histocompatibility complex, class 1, UB alpha chain, subfamily 16 member 2): implicated via orthology, IEA based on HFE (Hsa)
- mhc1-uba16.3 (major histocompatibility complex, class 1, UB alpha chain, subfamily 16, member 3): implicated via orthology, IEA based on HFE (Hsa)
- mhc1-uba2.2 (major histocompatibility complex, class 1, UB alpha chain, subfamily 2, member 2): implicated via orthology, IEA based on HFE (Hsa)
- mhc1-uba4 (major histocompatibility complex, class 1, UB alpha chain, subfamily 4): implicated via orthology, IEA based on HFE (Hsa)
- mhc1-uba5 (major histocompatibility complex, class 1, UB alpha chain, subfamily 5): implicated via orthology, IEA based on HFE (Hsa)
- mhc1-uba6 (major histocompatibility complex, class 1, UB alpha chain, subfamily 6, member 1): implicated via orthology, IEA based on HFE (Hsa)
- mhc1-uba7.2 (major histocompatibility complex, class 1, UB alpha chain, subfamily 7, member 2): implicated via orthology, IEA based on HFE (Hsa)
- mhc1-uba7.3 (major histocompatibility complex, class 1, UB alpha chain, subfamily 7, member 3): implicated via orthology, IEA based on HFE (Hsa)
- mhc1-uba7.4 (major histocompatibility complex, class 1, UB alpha chain, subfamily 7, member 4): implicated via orthology, IEA based on HFE (Hsa)
- mhc1-uba7.5 (major histocompatibility complex, class 1, UB alpha chain, subfamily 7, member 5): implicated via orthology, IEA based on HFE (Hsa)
- mhc1-uba7.6 (major histocompatibility complex, class 1, UB alpha chain, subfamily 7, member 6): implicated via orthology, IEA based on HFE (Hsa)
- mhc1-uca (major histocompatibility complex, class 1, UC alpha chain): implicated via orthology, IEA based on HFE (Hsa)
- mhc1-uda (major histocompatibility complex, class 1, UD alpha chain): implicated via orthology, IEA based on HFE (Hsa)
- mr1l (major histocompatibility complex, class I-related like): implicated via orthology, IEA based on HFE (Hsa)
- mthfr (methylenetetrahydrofolate reductase (NAD(P)H)): implicated via orthology, IEA based on MTHFR (Hsa)
- mttp (microsomal triglyceride transfer protein, gene 1): marker via orthology, IEA based on MTTP (Hsa)
- nfkb1 (nuclear factor of kappa light polypeptide gene enhancer in B-cells 1): implicated via orthology, IEA based on Nfkb1 (Rno)
- nlrp12 (NACHT, LRR and PYD domains-containing protein 12): marker via orthology, IEA based on NLRP3 (Hsa)
- nlrp3l (NACHT, LRR and PYD domains-containing protein 3 like): marker via orthology, IEA based on NLRP3 (Hsa)
- nox4 (NADPH oxidase 4): marker via orthology, IEA based on Nox4 (Rno)
- nqo1 (NAD(P)H dehydrogenase, quinone 1): marker via orthology, IEA based on Nqo1 (Rno)
- nr3c2 (nuclear receptor subfamily 3 group C member 2): marker via orthology, IEA based on Nr3c2 (Rno)
- opa1 (optic atrophy 1 (autosomal dominant)): marker via orthology, IEA based on Opa1 (Rno)
- otc (ornithine transcarbamylase): marker via orthology, IEA based on Otc (Rno)
- pdgfc (platelet derived growth factor C): implicated via orthology, IEA based on PDGFC (Hsa)
- pnpla3 (patatin like phospholipase domain containing 3): implicated via orthology, IEA based on PNPLA3 (Hsa)
- ppara (peroxisome proliferator activated receptor alpha): marker via orthology, IEA based on PPARA (Hsa), Ppara (Rno)
- pparg (peroxisome proliferator activated receptor gamma): marker via orthology, IEA based on Pparg (Rno)
- ppargc1a (PPARG coactivator 1 alpha): marker via orthology, IEA based on Ppargc1a (Rno)
- prkcd (protein kinase C delta): implicated via orthology, IEA based on PRKCD (Hsa)
- pten (phosphatase and tensin homolog): implicated via orthology, IEA based on Pten (Mmu) | marker via orthology, IEA based on PTEN (Hsa), Pten (Rno)
- ptgs2 (prostaglandin-endoperoxide synthase 2): implicated via orthology, IEA based on Ptgs2 (Rno)
- pycard (PYD and CARD domain containing): marker via orthology, IEA based on PYCARD (Hsa)
- rela (RELA proto-oncogene, NF-kB subunit): implicated via orthology, IEA based on Rela (Rno)
- sec63 (SEC63 homolog, protein translocation regulator): implicated via orthology, IEA based on sec63 (Dre)
- sirt1 (sirtuin 1): implicated via orthology, IEA based on Sirt1 (Mmu)
- slc27a4 (solute carrier family 27 member 4): marker via orthology, IEA based on Slc27a4 (Rno)
- slco1a2 (solute carrier organic anion transporter family member 1A2): marker via orthology, IEA based on Slco1a4 (Rno)
- socs1 (suppressor of cytokine signaling 1): implicated via orthology, IEA based on socs1a (Dre)
- suox (sulfite oxidase): marker via orthology, IEA based on Suox (Rno)
- tm6sf1 (transmembrane 6 superfamily member 1): implicated via orthology, IEA based on tm6sf2b (Dre)
- tm6sf2 (transmembrane 6 superfamily member 2): implicated via orthology, IEA based on tm6sf2b (Dre)
- tram1 (translocation associated membrane protein 1): implicated via orthology, IEA based on LAG1 (Sce)
- trappc11 (trafficking protein particle complex subunit 11): implicated via orthology, IEA based on trappc11 (Dre)
- ucp2 (uncoupling protein 2 (mitochondrial, proton carrier)): marker via orthology, IEA based on Ucp2 (Rno)
- vdr (vitamin D receptor): implicated via orthology, IEA based on VDR (Hsa)
- XB5857568 (provisional ortholog of apolipoprotein A1): marker via orthology, IEA based on Apoa1 (Rno)
- XB5909790 (MGC80314 protein): marker via orthology, IEA based on Txn1 (Rno)

Further genes annotated to more specific terms (161):
sirt4, gsr, jak2, actb, sphk2, phyh, txnip, nampt, c3, ubr1, ar, atg7, plin2, tgfb1, LOC100489659, crp.2, sirt6, LOC100494645, sod1, XB5810166, cldn1, adra2a, ngf, foxo1, aldh1l2,
stat3, birc2, LOC100485927, serpinf1, stat3.2, acadvl, tnf, retn.3, gpam, scd, tlr9, aldh2, cyp27a1, col1a1, mapk8, mlxipl, zmpste24, apcs.3, hamp, fasn, LOC116411652, gstk1, becn1, krt18, LOC101730495,
LOC108646250, g6pd, LOC100490663, LOC100494903, tjp1, ube2b, cyp27a1.2, ubr2, acer3, ripk3l.2, timp1, ripk3l, bpi, sirt2, LOC100487769, pck1, ren, LOC100493406, ccr2, LOC116408033, LOC100492134, pdgfrb, LOC101734278, tg, XB5886928,
alb, LOC116411653, MGC89056, bhmt, bpil, pemt, ca3, acadm, pklr, MGC108147, apcs.2, klf5, cpt1a, cd14, abcg5, atg12, irs1, abcg8, nr1h4, aco1, adamts13, crp.1, LOC100489587, plin1, ocln,
LOC100486737, LOC100497762, hmgcr, plin3, vwf, psmd7, LOC100494743, fto, lpl, serpine1, LOC101734074, ube2a, gpbar1, nfe2l2, bpi5, irs2, cd68, LOC108644479, stat1, samm50, pla2g7, cyp7a1, slc22a4, xbp1, LOC101734099,
igf1r, pon2, ppargc1b, tlr2, ulk1, ezh2, igf1, lepr, cyp27a1.3, irf5, scarb1, pgrmc1, smad4, LOC100491968, LOC100489750, sod2, LOC100492966, gpt2, sirt3, ppdpf, srebf1, nos2, mlycd, ide, slc22a5,
nts, atg5, LOC100497914, sidt2, bnip3l, nwd1, arrb2, srebf2, amfr, atp5f1a, LOC100490829

Identifier: DOID:9452
Synonyms: fatty change of liver; fatty liver; fatty liver disease; hepatic lipidosis; hepatic steatosis; hepatosteatosis
Parent terms: is a liver disease; is a lipid storage disease
Child terms with annotated genes: metabolic dysfunction and alcohol associated liver disease (63); metabolic dysfunction-associated steatotic liver disease (194); Reye syndrome (2)
